Gene list: tslp
Organism: Homo sapiens
Source: Harmonizome dataset GeneRIF Biological Term Annotations
Set type: biological term
Association: gene-biological term associations from literature-supported statements describing functions of genes
Measurement: association by literature curation
thymic stromal lymphopoietin. This gene encodes a hemopoietic cytokine proposed to signal through a heterodimeric receptor complex composed of the thymic stromal lymphopoietin receptor and the IL-7R alpha chain. It mainly impacts myeloid cells and induces the release of T cell-attracting chemokines from monocytes and enhances the maturation of CD11c(+) dendritic cells. The protein promotes T helper type 2 (TH2) cell responses that are associated with immunity in various inflammatory diseases, including asthma, allergic inflammation and chronic obstructive pulmonary disease. The protein is therefore considered a potential therapeutic target for the treatment of such diseases. Alternative splicing of this gene results in multiple transcript variants. [provided by RefSeq, Jan 2012] (NCBI Entrez Gene Database, 85480)

Genes (44):
- CASP1 (caspase 1)
- CASP3 (caspase 3)
- CCL2 (C-C motif chemokine ligand 2)
- CD34 (CD34 molecule)
- CD40LG (CD40 ligand)
- CRLF2 (cytokine receptor like factor 2)
- CXCL8 (C-X-C motif chemokine ligand 8)
- F2RL1 (F2R like trypsin receptor 1)
- FCER1A (Fc epsilon receptor Ia)
- FCGR1A (Fc gamma receptor Ia)
- FLG (filaggrin)
- FOXP3 (forkhead box P3)
- IL12A (interleukin 12A)
- IL12RB1 (interleukin 12 receptor subunit beta 1)
- IL13 (interleukin 13)
- IL1A (interleukin 1 alpha)
- IL23A (interleukin 23 subunit alpha)
- IL33 (interleukin 33)
- IL33R (interleukin 33 receptor)
- IL4 (interleukin 4)
- IL4R (interleukin 4 receptor)
- IL7 (interleukin 7)
- IL9 (interleukin 9)
- JAK1 (Janus kinase 1)
- JAK2 (Janus kinase 2)
- JUN (Jun proto-oncogene, AP-1 transcription factor subunit)
- KLK11 (kallikrein related peptidase 11)
- MUC5B (mucin 5B, oligomeric mucus/gel-forming)
- NFKB1 (nuclear factor kappa B subunit 1)
- NME1 (NME/NM23 nucleoside diphosphate kinase 1)
- PPARG (peroxisome proliferator activated receptor gamma)
- RIGI (RNA sensor RIG-I)
- SPINK5 (serine peptidase inhibitor Kazal type 5)
- STAT3 (signal transducer and activator of transcription 3)
- TGFB1 (transforming growth factor beta 1)
- TIMP1 (TIMP metallopeptidase inhibitor 1)
- TLR3 (toll like receptor 3)
- TLR5 (toll like receptor 5)
- TLR9 (toll like receptor 9)
- TNF (tumor necrosis factor)
- TNFSF4 (TNF superfamily member 4)
- TRPV1 (transient receptor potential cation channel subfamily V member 1)
- TSLP (thymic stromal lymphopoietin)
- XBP1 (X-box binding protein 1)
